Organism: Homo sapiens
Source: Harmonizome dataset HMDB Metabolites of Enzymes
Set type: metabolite
Association: protein-metabolite associations by manual literature curation
Measurement: association by literature curation

Genes (34):
APOA1 APOA4 APOA5 APOB APOC3 APOE CD36 CEL CES1 CETP CPT1A CPT1B CPT2 DGAT1 DGAT2 LIPA LIPC LIPE LIPF LIPG LPL MGLL MOGAT1 MOGAT2 MOGAT3
MTTP P4HB PLB1 PNLIP PNLIPRP1 PNLIPRP2 PNPLA3 PNPLA4 SLC27A1

Set: TG(24:0/20:2n6/22:5(7Z,10Z,13Z,16Z,19Z))
Link: http://www.hmdb.ca/metabolites/HMDB47434
